arginine binding
Gallus gallus, Gene Ontology annotations

Binding to 2-amino-5-(carbamimidamido)pentanoic acid.

Identifier: GO:0034618
Synonyms: Arg binding
Parent terms: is a amino acid binding; is a carboxylic acid binding; is a cation binding
Aspect: molecular function
Evidence codes: IBA biological aspect of ancestor; IEA electronic annotation

Genes annotated directly (4):
- SLC7A6 (solute carrier family 7 member 6): enables, IEA
- NOS2 (nitric oxide synthase 2): enables, IEA
- NOS3 (nitric oxide synthase 3): enables, IEA
- GATSL3 (GATS protein like 3): enables, IBA; IEA
